# decreased effector memory CD4-positive, alpha-beta T cell number

Organism: Mus musculus
Source: Mouse Genome Informatics, Mammalian Phenotype annotations of single-gene genotypes

reduced number of CD4-positive, alpha-beta memory T cells with the phenotype CCR7-negative, CD127-positive, CD45RO-positive, and CD25-negative

Genes whose perturbation gives this phenotype (10):
- Card11 (caspase recruitment domain family, member 11): Card11<M7Btlr>/Card11<M7Btlr>
- Nek8 (NIMA (never in mitosis gene a)-related expressed kinase 8): Nek8<m1Btlr>/Nek8<m1Btlr>
- Cd44 (CD44 antigen): Cd44<M1Btlr>/Cd44<M1Btlr>
- Nfkb1 (nuclear factor of kappa light polypeptide gene enhancer in B cells 1, p105): Nfkb1<m2Btlr>/Nfkb1<m2Btlr>; Nfkb1<m2Btlr>/Nfkb1<+>
- Prkdc (protein kinase, DNA activated, catalytic polypeptide): Prkdc<M9Btlr>/Prkdc<M9Btlr>; Prkdc<M9Btlr>/Prkdc<+>
- Ebf1 (early B cell factor 1): Ebf1<m6Btlr>/Ebf1<m6Btlr>
- Tap2 (transporter 2, ATP-binding cassette, sub-family B (MDR/TAP)): Tap2<m3Btlr>/Tap2<m3Btlr>
- Ptprc (protein tyrosine phosphatase receptor type C): Ptprc<m12Btlr>/Ptprc<m12Btlr>
- Myd88 (myeloid differentiation primary response gene 88): Myd88<tm1.1Defr>/Myd88<tm1.1Defr> PMID:26136579
- Rel (Rel proto-oncogene, NFKB subunit): Rel<M2Btlr>/Rel<M2Btlr>

Identifier: MP:0010845
Synonyms: decreased effector CD4-positive, alpha-beta memory T cell number; decreased effector CD4-positive, alpha-beta memory T lymphocyte number; decreased effector CD4-positive, alpha-beta memory T-cell number; decreased effector CD4-positive, alpha-beta memory T-lymphocyte number; decreased effector memory CD4-positive, alpha-beta T lymphocyte number; decreased effector memory CD4-positive, alpha-beta T-cell number
Parent terms: is a decreased CD4-positive, alpha-beta memory T cell number; is a abnormal effector memory CD4-positive, alpha-beta T cell morphology; is a abnormal effector memory CD4-positive, alpha-beta T cell number
